# polyamine biosynthetic process

Organism: Pseudomonas aeruginosa PAO1
Source: Gene Ontology annotations
Aspect: biological process
Evidence codes: IBA biological aspect of ancestor; IEA electronic annotation

The chemical reactions and pathways resulting in the formation of polyamines, any organic compound containing two or more amino groups.

Genes annotated directly (2):
- PA2842 (hypothetical protein): involved in, IBA; IEA
- PA4774 (hypothetical protein): involved in, IBA; IEA

Genes annotated directly: involved in, IEA (5):
aguB PA4773 speC speD speE

Further genes annotated to more specific terms (3):
speA aguA PA3175

Identifier: GO:0006596
Synonyms: polyamine anabolism; polyamine biosynthesis; polyamine formation; polyamine synthesis
Parent terms: is a polyamine metabolic process; is a biogenic amine biosynthetic process
Child terms with annotated genes: spermidine biosynthetic process (5); putrescine biosynthetic process (4)
